Set: cytoplasmic vesicle (GO:0031410)
Species: Caenorhabditis elegans
Database: WormEnrichr library GO Cellular Component AutoRIF Predicted zscore
Set type: genes predicted for the term from their co-expression with genes already linked to it

Genes (200):
apr-1, asd-1, atf-7, atg-18, B0546.4, bath-43, baz-2, bed-1, C02F12.8, C04B4.2, C05E11.3, C06A5.3, C32D5.10, C33A11.2, C39F7.5, C49C3.6, C50B6.3, cam-1, cap-1, cash-1, cbp-1, cbpl-1, ccr-4, ccz-1, cdc-14,
cdc-42, ced-4, ced-5, ced-9, ceh-58, chin-1, cls-3, cnt-2, coh-1, csb-1, csk-1, daf-1, daf-18, daf-19, dip-2, dpy-21, dpy-27, dpy-28, efn-4, egl-27, ehs-1, eipr-1, epn-1, F19B10.5, F20C5.6,
F31A3.5, F31B9.3, F35A5.8, F36D4.5, F38B7.3, F48A11.4, F53C11.5, F54B11.5, F54D10.5, F56C9.10, F58B3.6, fbxa-153, flcn-1, fnip-2, fsn-1, gras-1, grk-1, gsp-2, hmp-1, hmp-2, hmr-1, hsf-1, hxk-1, ikke-1, ing-3,
ipla-6, jmjd-2, K09E3.7, K09F5.6, K10C3.4, kin-4, lag-1, lat-1, let-526, lgg-2, lgl-1, lin-59, lst-4, lst-6, lsy-22, M01B12.4, M01E5.3, M02E1.1, maco-1, magi-1, mask-1, mbk-2, mdt-27, meg-1, meg-2,
mel-11, mex-5, mig-38, miz-1, mtm-3, mtm-6, nfyb-1, nhl-3, nhr-20, nhr-243, nhr-274, nhr-4, nhr-66, nhr-71, nlr-1, nmat-2, noca-1, npp-7, num-1, nyn-2, ogt-1, par-3, pbrm-1, phac-1, pho-5,
picc-1, pie-1, pig-1, pis-1, plp-1, pos-1, pqe-1, pqn-41, pqn-51, pqn-59, prom-1, ptc-1, ptp-3, puf-6, pup-2, R04E5.8, R09F10.3, rbr-2, rin-1, rskn-1, sam-10, sam-4, sax-3, sax-7, sel-5,
set-14, set-16, snx-27, spk-1, spn-4, spr-5, sqv-5, sup-17, supr-1, sur-2, swsn-7, T02E1.2, T10D4.6, T28B11.1, tag-266, tam-1, tbc-1, tbc-13, tbc-20, ten-1, tex-2, tol-1, tres-1, trpp-9, ulp-4,
unc-108, unc-26, unc-40, unc-71, unc-84, vab-1, W05H9.2, W09G3.6, wdr-20, wnk-1, xpo-1, Y119C1B.10, Y43F8C.3, Y48G1C.12, Y50D4C.6, Y50D7A.8, Y57G11C.33, zer-1, zfp-1, zipt-11, ZK484.3, ZK829.9, znf-236, ztf-8, zyg-11
